# GOBP_GLYOXYLATE_METABOLIC_PROCESS

Organism: Homo sapiens
Source: MSigDB 2026.2.Hs, GO biological process

glyoxylate metabolic process

Members (6):
AGXT, AGXT2, GRHPR, HOGA1, HYI, MGAT4A

Exact source: GO:0046487
